# let-7c (microRNA let-7c)

Organism: Homo sapiens
Source: LncTarD

Negatively regulated targets (1):
- H19 (H19 imprinted maternally expressed transcript): Esophageal cancer, cell proliferation(+);cell metastasis(+);cell migration(+);cell invasion(+);epithelial to mesenchymal transition(+); PMID 31102664
